Set: response to endoplasmic reticulum stress (GO:0034976)
Species: Caenorhabditis elegans
Database: WormEnrichr library GO Biological Process GeneRIF Predicted zscore
Set type: genes predicted for the term from their co-expression with genes already linked to it

Genes (200):
ptp-1, zoo-1, mef-2, frm-7, ets-4, srap-1, daf-2, deb-1, wdr-62, unc-116, sca-1, daf-8, T04C9.1, gon-1, aakg-1, pan-1, pkg-2, plc-1, unc-73, ZC190.4, lin-17, unc-23, tub-2, agef-1, slo-1,
pat-12, lin-59, rbc-2, dlk-1, ncx-2, Y70G10A.3, unc-103, fdgt-1, maph-1.1, daf-4, tbc-14, hda-4, egl-10, toe-4, nhx-4, vab-10, tep-1, shn-1, unc-68, vab-19, mak-1, ptp-3, tol-1, cdap-2, ndnf-1,
spl-3, pes-7, catp-7, mlk-1, epg-5, ptr-21, eps-8, sup-37, unc-13, vhp-1, unc-49, mml-1, camt-1, kcc-1, klp-4, saeg-1, ncr-1, T23F2.2, rpm-1, fasn-1, dys-1, F07A11.4, unc-53, mrp-1, pitp-1,
akap-1, sma-9, etr-1, hif-1, cest-26, wdfy-3, C34B4.2, eat-6, let-756, Y71G10AR.4, T27F6.8, ketn-1, emb-8, atgp-1, pod-2, F41C3.2, gck-4, emb-9, tpa-1, bris-1, enpl-1, dip-2, tln-1, rga-9, R148.3,
C34F6.10, acy-3, fln-2, daf-5, mig-38, unc-33, phkb-1, itx-1, lin-18, eef-1A.2, mth-1, F28C1.3, jac-1, par-1, unc-70, gei-1, rbc-1, Y39G10AR.11, mca-3, oac-46, lec-3, pde-2, egl-4, cebp-1, plx-1,
cdh-1, C44H9.5, pat-2, lrp-2, nhr-45, unc-44, rig-6, azin-1, klf-1, ace-2, mnk-1, tax-6, ceh-18, pde-4, cpna-1, tent-5, lin-14, kpc-1, nhr-88, F32B5.6, bam-2, spc-1, dre-1, nhr-119, bar-1,
pde-6, nep-2, gfrl-1, nxf-1, eat-17, C15H9.4, F55H12.3, jph-1, blmp-1, dyn-1, unc-16, kin-1, myrf-1, lrp-1, F46G10.2, zfh-2, dapk-1, T04B8.5, pezo-1, let-805, hir-1, F13D2.1, nkb-1, lfe-2, kin-2,
K02F3.2, mpz-1, unc-32, dep-1, gon-2, R11F4.1, unc-82, Y43F8B.3, zfp-1, T12D8.9, tps-1, egl-8, F32B5.7, ZK121.2, R08F11.1, mbl-1, nhr-5, kcc-2, lev-10, rgs-4, tps-2, egl-19, egl-44, dnbp-1, ZK470.2
